Photoreceptor Outer Segment Degeneration MP:0008584
Mus musculus, Enrichr library MGI Mammalian Phenotype Level 4 2024

Set type: genes associated with a phenotype
Resource: http://www.informatics.jax.org/

Genes (25):
- Abca4 (ATP-binding cassette, sub-family A member 4)
- Asic3 (acid-sensing ion channel 3)
- Bbs10 (Bardet-Biedl syndrome 10)
- Bbs7 (Bardet-Biedl syndrome 7)
- Clcn3 (chloride channel, voltage-sensitive 3)
- Cnga1 (cyclic nucleotide gated channel alpha 1)
- Cnga3 (cyclic nucleotide gated channel alpha 3)
- Crb1 (crumbs family member 1, photoreceptor morphogenesis associated)
- Fam151b (family with sequence similarity 151, member B)
- Fscn2 (fascin actin-bundling protein 2)
- Ldlr (low density lipoprotein receptor)
- Lztfl1 (leucine zipper transcription factor-like 1)
- Mertk (MER proto-oncogene tyrosine kinase)
- Ndp (Norrie disease (pseudoglioma) (human))
- Nmnat1 (nicotinamide nucleotide adenylyltransferase 1)
- Nphp1 (nephronophthisis 1 (juvenile) homolog (human))
- Pcare (photoreceptor cilium actin regulator)
- Pde6g (phosphodiesterase 6G, cGMP-specific, rod, gamma)
- Prom1 (prominin 1)
- Reep6 (receptor accessory protein 6)
- Rpe65 (retinal pigment epithelium 65)
- Sdccag8 (serologically defined colon cancer antigen 8)
- Slc4a7 (solute carrier family 4, sodium bicarbonate cotransporter, member 7)
- Tub (TUB bipartite transcription factor)
- Tulp1 (TUB like protein 1)
